Organism: Homo sapiens
Source: Rat Genome Database disease ontology annotations
Evidence codes: EXP inferred from experiment; IAGP association of genotype and phenotype

Genes annotated directly (3):
- TERC (telomerase RNA component): EXP from CTD; IAGP from ClinVar PMID:28492532
- TERT (telomerase reverse transcriptase): EXP from CTD
- TINF2 (TERF1 interacting nuclear factor 2): EXP from CTD

Further genes annotated to more specific terms (5):
- ACD (ACD shelterin complex subunit and telomerase recruitment factor)
- INPP4A (inositol polyphosphate-4-phosphatase type I A)
- LOC110806306
- RTEL1-TNFRSF6B (RTEL1-TNFRSF6B readthrough (NMD candidate))
- TNXB (tenascin XB)

Disease: Autosomal Dominant Dyskeratosis Congenita
Identifier: DOID:9000981
Parent terms: is a autosomal dominant disease; is a dyskeratosis congenita
Child terms with annotated genes: autosomal dominant dyskeratosis congenita 1 (6); autosomal dominant dyskeratosis congenita 2 (1); autosomal dominant dyskeratosis congenita 3 (2); autosomal dominant dyskeratosis congenita 6 (1); Revesz syndrome (1)
